# chronic myeloid leukemia cell

Organism: Homo sapiens
Source: Harmonizome dataset TISSUES Curated Tissue Protein Expression Evidence Scores
Set type: tissue
Association: protein-tissue associations by integrating evidence from manual literature curation
Measurement: association by literature curation

Neoplasia of myeloid stem cells, commonest in middle-aged or elderly people, characterized by excessive numbers of circulating leucocytes, most commonly neutrophils (or precursors), but occasionally eosinophils or basophils. (BRENDA Tissue and Enzyme Source Ontology, BTO_0001544)

Genes (14):
CEP70, HSDL1, CXCL8, MCM7, FOXD3, MAGEC2, HAUS1, DMTF1, SMAD2, SAP30L, CLCN6, XPO1, NUF2, ELF2
